negative regulation of double-strand break repair via nonhomologous end joining
Rattus norvegicus, Gene Ontology annotations

Any process that stops, prevents or reduces the frequency, rate or extent of double-strand break repair via nonhomologous end joining.

Identifier: GO:2001033
Synonyms: negative regulation of NHEJ
Parent terms: is a negative regulation of double-strand break repair; is a regulation of double-strand break repair via nonhomologous end joining
Regulates: negatively regulates double-strand break repair via nonhomologous end joining
Aspect: biological process
Evidence codes: IEA electronic annotation; ISO sequence orthology; ISS sequence or structural similarity

Genes annotated directly (7):
- Aunip (aurora kinase A and ninein interacting protein): involved in, ISS; ISO
- Cyren (cell cycle regulator of NHEJ): involved in, IEA; ISS; ISO
- Ercc6 (ERCC excision repair 6, chromatin remodeling factor): involved in, IEA; ISO
- Hmga2 (high mobility group AT-hook 2): involved in, ISS; IEA; ISO
- Hsf1 (heat shock transcription factor 1): involved in, ISO
- Mre11 (MRE11 double strand break repair nuclease): involved in, ISS; ISO
- Nudt16l1 (nudix hydrolase 16 like 1): involved in, IEA; ISO
